# condensed nuclear chromosome

Organism: Danio rerio
Source: Gene Ontology annotations
Aspect: cellular component
Evidence codes: IBA biological aspect of ancestor; IEA electronic annotation

A highly compacted molecule of DNA and associated proteins resulting in a cytologically distinct nuclear chromosome.

Genes annotated directly (2):
- rad50 (RAD50 homolog, double strand break repair protein): is active in, IBA
- shoc1 (shortage in chiasmata 1): located in, IEA

Further genes annotated to more specific terms (7):
- hormad1 (HORMA domain containing 1)
- rad9a (RAD9 checkpoint clamp component A)
- rnf212 (ring finger protein 212)
- mei4 (meiosis-specific, MEI4 homolog (S. cerevisiae))
- sycp1 (synaptonemal complex protein 1)
- si:ch211-199g17.9 (si:ch211-199g17.9)
- rad9b (RAD9 checkpoint clamp component B)

Identifier: GO:0000794
Parent terms: is a nuclear chromosome; is a condensed chromosome
Child terms with annotated genes: checkpoint clamp complex (2); synaptonemal structure (5)
